Organism: Drosophila melanogaster
Source: FlyBase phenotype annotations (phenotypic class, or the anatomical structure affected)

Genes whose perturbation gives this phenotype (8):
- Cul3 (Cullin 3): Cul3<06430> (ectopic, somatic clone) PMID:15511641; Cul3<gft2> (ectopic, somatic clone) PMID:15511641
- DCX-EMAP (Doublecortin-domain-containing echinoderm-microtubule-associated protein): DCX-EMAP<f02655> PMID:20975667
- bs (blistered): bs<03267> (ectopic) PMID:9550715
- sgg (shaggy): sgg<M11> PMID:1644220
- en (engrailed): en<1>
- Poxn (Pox neuro): Poxn<70> (ectopic, third instar larval stage) PMID:11277402; Poxn<70> (ectopic, second instar larval stage) PMID:11277402
- tup (tailup): tup<unspecified> (ectopic, somatic clone) PMID:17409113
- Brd (Bearded): Brd<1>

Further genes annotated to more specific terms (23):
ab, ara, btd, D, Dr, ems, fu, gammaTub23C, H, ham, hth, kn, MED19, N, Nrg, oc, ptc, sc, ss, Su(fu), tt, vg, wg

Phenotype: campaniform sensillum
An eo-type sensillum in which the cuticular part typically has the form of a papilla, bell or hollow cone receiving the distal process of a sensory neuron.
Identifier: FBbt:00005183
Synonyms: sensillum campaniformium
Parent terms: is a eo-type sensillum
Child terms with annotated genes: dorsomedial papilla (3); dorsolateral papilla (3); abdominal lateral campaniform sensillum lc1 (1); abdominal ventral campaniform sensillum vc4a (1); wing campaniform sensillum (18); haltere campaniform sensillum (1)
